# Dcakd

Organism: Mus musculus
Source: miEAA, NPInter mature

microRNAs (7):
- mmu-miR-1955-5p
- mmu-miR-466d-3p
- mmu-miR-466k
- mmu-miR-1199-5p
- mmu-miR-92a-2-5p
- mmu-miR-342-3p
- mmu-miR-1900
